# regulation of transcription by RNA polymerase III

Organism: Sus scrofa
Source: Gene Ontology annotations
Aspect: biological process
Evidence codes: IEA electronic annotation

Any process that modulates the frequency, rate or extent of transcription mediated by RNA ploymerase III.

Genes annotated directly (1):
- BRF2 (BRF2 RNA polymerase III transcription initiation factor subunit): involved in, IEA

Further genes annotated to more specific terms (14):
- BAZ1B (bromodomain adjacent to zinc finger domain 1B)
- BDP1 (B double prime 1, subunit of RNA polymerase III transcription initiation factor IIIB)
- DDX21 (DExD-box helicase 21)
- ELL (elongation factor for RNA polymerase II)
- ICE1 (interactor of little elongation complex ELL subunit 1)
- ICE2 (interactor of little elongation complex ELL subunit 2)
- MAF1 (MAF1 negative regulator of RNA polymerase III)
- MTOR (mechanistic target of rapamycin kinase)
- MYBBP1A (MYB binding protein 1a)
- PRDX5 (peroxiredoxin 5)
- RPTOR (regulatory associated protein of MTOR complex 1)
- SETD5 (SET domain containing 5)
- SMARCA5 (SWI/SNF related, matrix associated, actin dependent regulator of chromatin, subfamily a, member 5)
- ZC3H8 (zinc finger CCCH-type containing 8)

Identifier: GO:0006359
Synonyms: regulation of transcription from Pol III promoter; regulation of transcription from RNA polymerase III promoter
Parent terms: is a regulation of DNA-templated transcription
Regulates: regulates transcription by RNA polymerase III
Child terms with annotated genes: negative regulation of transcription by RNA polymerase III (3); positive regulation of transcription by RNA polymerase III (12)
